# cytoplasm

Organism: Dictyostelium discoideum
Source: Gene Ontology annotations
Aspect: cellular component
Further genes annotated only to more specific terms: 2086
Evidence codes: EXP inferred from experiment; IBA biological aspect of ancestor; IC inferred by curator; IDA direct assay; IEA electronic annotation; IPI physical interaction; ISS sequence or structural similarity; TAS traceable author statement

The contents of a cell excluding the plasma membrane and nucleus, but including other subcellular structures.

Genes annotated directly (174):
- aarA: located in, IDA (existence overlaps asexual reproduction) PMID:11130075; IEA
- abpB: located in, IDA PMID:3294856
- abpC: part of, IDA PMID:15383615
- agnA: located in, IEA | part of, IDA PMID:25352599
- agnB: located in, IEA | part of, IDA PMID:25352599
- agtA: is active in, IDA PMID:15123660; IBA | located in, IEA
- alxA: located in, IDA PMID:15708561; IEA
- amdA: located in, IC PMID:1916064; IEA
- atg1: is active in, IBA | located in, IDA PMID:14736886; ISS; IEA
- atg5: located in, IEA | part of, IDA PMID:12626495
- atg8: located in, IDA PMID:14736886
- aurK: located in, IDA PMID:18326585; IEA
- cadA: located in, IDA PMID:19875452; IDA PMID:8663243
- cak1-1: is active in, IBA | located in, IDA PMID:10880352; IEA
- cak1-2: is active in, IBA | located in, IDA PMID:10880352; IEA
- calA: is active in, IDA PMID:23063531; IBA | located in, IEA
- cap: is active in, IBA | located in, IDA PMID:16138906
- capA-1: located in, IDA PMID:3550809
- capA-2 (cAMP-binding protein): located in, IDA PMID:3550809
- cdk5: is active in, IBA | located in, IDA (existence overlaps mitotic telophase) PMID:21766205
- cenB (hypothetical protein): located in, IDA PMID:20539780
- clc: located in, IDA PMID:16734666
- cluA: is active in, IBA | located in, IC PMID:9207087; IEA
- cnrN: located in, IDA PMID:23555023
- cofA: is active in, IBA | located in, IDA PMID:7738034
- cupA: located in, IDA PMID:14871937; IEA
- cupB: located in, IDA PMID:14871937; IEA
- cupC: located in, IDA PMID:14871937; IEA
- cupD: located in, IDA PMID:14871937; IEA
- cupF: located in, IDA PMID:14871937; IEA
- cupG: located in, IDA PMID:14871937; IEA
- DDB_G0268038: is active in, IBA | located in, IDA PMID:27791032; IEA
- DDB_G0268498: is active in, IBA | located in, IDA PMID:26246495
- DDB_G0269162: located in, IDA PMID:26246495
- DDB_G0269284 (hypothetical protein): located in, IDA (existence overlaps mitotic cell cycle) PMID:27997579
- DDB_G0273083: is active in, IDA PMID:34200865
- DDB_G0273789: is active in, IDA PMID:34200865
- DDB_G0275861: located in, IDA PMID:36598819
- DDB_G0276057: located in, IDA PMID:32879008
- DDB_G0279285: is active in, IBA | part of, IDA PMID:27132113
- DDB_G0279871: located in, IDA PMID:26246495
- DDB_G0281499: is active in, IBA | located in, IDA PMID:22588127; IEA
- DDB_G0282853: located in, IEA | part of, TAS PMID:32850852
- DDB_G0284167: located in, IDA (existence overlaps response to mechanical stimulus) PMID:41332277
- DDB_G0285969: is active in, IBA | located in, IDA PMID:28819044
- DDB_G0288287: located in, IDA PMID:26246495
- DDB_G0288569: located in, IDA PMID:30061306
- dhcA: located in, IDA PMID:15366936
- dimA: located in, IDA PMID:16410410
- dimB: located in, IDA PMID:16396914; IDA PMID:16410410
- dscA-1: located in, IDA (existence overlaps aggregation involved in sorocarp development) PMID:1334012; IDA (existence overlaps asexual reproduction) PMID:36165849; IEA
- dscA-2: located in, IDA (existence overlaps aggregation involved in sorocarp development) PMID:1334012; IDA (existence overlaps asexual reproduction) PMID:36165849; IEA
- dscC-1: located in, IEA | part of, IDA (part of aggregation involved in sorocarp development) PMID:1334012
- dscC-2: located in, IEA | part of, IDA (part of aggregation involved in sorocarp development) PMID:1334012
- dscD-1: located in, IDA (existence overlaps aggregation involved in sorocarp development) PMID:1334012; IEA
- dscD-2: located in, IDA (existence overlaps aggregation involved in sorocarp development) PMID:1334012; IEA
- dscE: located in, IDA (part of aggregation involved in sorocarp development) PMID:1334012; IEA
- dymA: is active in, IBA | located in, IEA | part of, IDA PMID:9880338
- dymB: is active in, IBA | located in, IDA PMID:23679940; IEA
- efa1B: located in, IDA PMID:11479029; IEA
- efbA: located in, IDA PMID:12746492; ISS; IEA
- eftud1: located in, IEA | part of, IDA PMID:21803848
- eIF6: located in, IEA | part of, IDA PMID:16814427
- elmoA: located in, IDA PMID:18854143
- elmoE (engulfment and cell motility ELM family protein): located in, IDA PMID:22264729
- fcsA: located in, IDA PMID:14629118
- fhkA: is active in, IBA | located in, IDA (existence overlaps mitotic cell cycle) PMID:23587254
- fip-1: is active in, IBA | located in, IDA PMID:15383615
- fip-2: is active in, IBA | located in, IDA PMID:15383615
- forC (actin binding protein): is active in, IBA | located in, IDA PMID:12538772
- fpaA: is active in, IDA PMID:1577798; IBA | located in, IEA
- fpaB-1: is active in, IDA PMID:1577798; IBA | located in, IEA
- fpaB-2: is active in, IDA PMID:1577798; IBA | located in, IEA
- gbpC: is active in, IBA | located in, IDA PMID:22119747; IEA
- gchA: is active in, IBA | located in, IDA PMID:8660315
- gefB: located in, TAS PMID:11102804; IEA
- glcS: is active in, IBA | located in, TAS PMID:6069170
- gnt1: is active in, IBA | located in, IDA PMID:10593934; TAS PMID:12244115; IEA
- gpbA: is active in, IBA | located in, EXP PMID:14517243; EXP PMID:16135826; IEA
- gpdA: located in, IC; IEA
- gskA: is active in, IBA | located in, IDA (existence overlaps mitotic interphase) PMID:23787121
- gtaC (GATA zinc finger domain-containing protein 3): located in, IDA PMID:18367552; IDA PMID:24653039
- gxcDD: is active in, IBA | located in, IDA PMID:17584488; IEA
- hbx5-1: located in, IDA (part of oscillatory cAMP signaling; part of aggregation involved in sorocarp development) PMID:38325371
- hbx5-2: located in, IDA (part of oscillatory cAMP signaling; part of aggregation involved in sorocarp development) PMID:38325371
- hd: is active in, IDA PMID:21562226; IDA PMID:30916411 | located in, IEA
- hipA (ENTH domain-containing protein): located in, IDA PMID:17971415; IEA
- kif10: is active in, IBA | located in, IDA (existence overlaps interphase) PMID:32272590
- kif12: colocalizes with, IDA PMID:15546981
- kif3: is active in, IBA | part of, IDA PMID:18160177
- kif5: part of, IDA PMID:14623897
- kif8: is active in, IBA | located in, IDA PMID:31067156
- krsA: is active in, IBA | located in, IDA PMID:16842885; IDA PMID:17362909
- lrrA: located in, IDA PMID:16051212; IEA
- lvsA: located in, IDA PMID:10588668
- maf1: located in, IEA | part of, ISS
- mekA (MAP kinase kinase): located in, EXP PMID:12062087; IEA
- mhkA: part of, IDA PMID:11369235; IDA PMID:16372899
- mhkB: located in, IDA PMID:12139770; IDA PMID:15987738
- mlkA: is active in, IBA | located in, IDA PMID:9789030
- mrps4: located in, IDA PMID:14709810
- mvpA: is active in, IBA | located in, IEA | part of, TAS PMID:1691193
- mvpB: is active in, IBA | located in, IEA | part of, TAS PMID:1691193
- mybG: located in, IDA (part of oscillatory cAMP signaling; part of aggregation involved in sorocarp development) PMID:38325371
- myoK (class I myosin): is active in, IBA | located in, IDA PMID:10652255; IEA
- ndkC-1: is active in, IBA | located in, IDA PMID:21991393; IDA PMID:8244981; IEA
- ndkC-2: is active in, IBA | located in, IDA PMID:21991393; IDA PMID:8244981; IEA
- nek2: located in, IDA PMID:11956323
- nhe1 (Na-H exchanger): located in, IDA PMID:15851518
- nxnA (annexin VII): is active in, IBA | part of, IDA PMID:7657724
- orcB: located in, IDA PMID:17391056
- pakC: is active in, IBA | located in, EXP PMID:15483055; IEA
- pefA: located in, IEA | part of, IDA PMID:11481037; IDA PMID:11927596
- pefB: located in, IDA PMID:11481037; IDA PMID:11927596; IEA
- pgkA: located in, IC; ISS; IEA
- pgtA: is active in, IBA | part of, IDA PMID:8662604
- phr2AB: colocalizes with, IDA PMID:30133996
- phyA: is active in, IDA PMID:15705570 | located in, TAS PMID:11358877; IEA
- piaA: located in, IDA PMID:12413895; IEA
- pikH: is active in, IBA | located in, IDA PMID:17462897
- pinA: located in, IDA PMID:27836548
- ppp4C: is active in, IBA | located in, IDA PMID:17353263; IEA
- prpf4B: located in, IDA PMID:40531620
- psaA: located in, IDA (existence overlaps mitotic cell cycle) PMID:22038042
- psmA1: located in, IPI with psmA7 PMID:8130037; IEA
- psmA2: located in, IPI with psmA7 PMID:8130037; IEA
- psmA3: located in, IPI with psmA7 PMID:8130037; IEA
- psmA4: located in, IPI with psmA7 PMID:8130037; IEA
- psmA5: located in, IPI with psmA7 PMID:8130037; IEA
- psmA6 (20S proteasome subunit alpha-6): located in, IPI with psmA7 PMID:8130037; IEA
- psmA7: located in, IDA PMID:8130037; IEA
- psmB1: located in, IPI with psmA7 PMID:8130037; IEA
- psmB2: located in, IPI with psmA7 PMID:8130037; IEA
- psmB3: located in, IPI with psmA7 PMID:8130037; IEA
- psmB4-1: located in, IPI with psmA7 PMID:8130037; IEA
- psmB4-2: located in, IPI with psmA7 PMID:8130037; IEA
- psmB5: located in, IPI with psmA7 PMID:8130037; IEA
- psmB6: located in, IPI with psmA7 PMID:8130037; IEA
- psmB7: located in, IPI with psmA7 PMID:8130037; IEA
- qkgA-1 (ROCO family protein kinase): is active in, IBA | located in, IDA PMID:20709790; IEA
- qkgA-2: is active in, IBA | located in, IDA PMID:20709790; IEA
- rac1B: part of, IDA PMID:10962483
- racB (Rho GTPase): part of, IDA PMID:22264729
- racF1: part of, IDA PMID:10198067
- racG: located in, IDA PMID:16950926
- rapgap1: located in, IDA PMID:18039932; IEA
- rcdK: located in, IDA PMID:24046445
- rckA: is active in, IBA | located in, IDA PMID:12686622; IEA
- rngB (Kelch repeat-containing protein): located in, TAS PMID:8647262; IEA
- rnrA: colocalizes with, ISS | located in, IEA
- rnrB-1: colocalizes with, ISS PMID:8950185 | located in, IEA
- rnrB-2: colocalizes with, ISS PMID:8950185 | located in, IEA
- rpb4: part of, IDA PMID:18992223
- rpe: located in, IC
- rtoA: located in, IDA PMID:10747962; IEA
- sahA: located in, IDA PMID:11728467; IDA PMID:15358428; IDA PMID:17172447
- sbds: located in, IDA PMID:16410554; IEA
- sir2A: located in, IDA PMID:29872023
- snf12-1 (CHC group protein): located in, IDA (existence overlaps mitotic cell cycle) PMID:22623154
- snf12-2: located in, IDA (existence overlaps mitotic cell cycle) PMID:22623154
- spkA-1: is active in, IBA | located in, IDA PMID:14593072
- spkA-2 (ARK family protein kinase): is active in, IBA | located in, IDA PMID:14593072
- sun2: is active in, IBA | located in, IDA PMID:20887559
- svkA: is active in, IBA | located in, IDA (existence overlaps mitotic interphase) PMID:18042625
- talB: is active in, IBA | located in, IDA PMID:15141168
- thg1: is active in, IDA PMID:21307182 | located in, IEA
- tipA (protein phosphatase 2C-related protein): located in, IDA PMID:9169048
- tom1: located in, IDA PMID:19054384; IEA
- trmt11: is active in, ISS; IBA | located in, ISS; IEA
- tstD: located in, EXP PMID:24867644; IEA
- tubC: is active in, IBA | located in, IDA PMID:9427688
- ubpA: located in, TAS PMID:9786928
- vwkA: located in, IDA PMID:15728726
- yakA: is active in, IDA PMID:11410593; IBA | located in, IEA

Genes annotated directly: located in, IEA (501):
aatB, abcE1, abpA, abpD, abpE-1, abpE-2, accA, acly, acp1, acpA, acy1, adh5, agnC, agnD, ahsa, aif, alrA, amdhd1, ap1b1, ap1s1, ap2s1, ap3d1, ap4b1, ap4e1, ap4s1,
apeh, aprt, argC, armc8, arsA, atg10, atg12, atg17, atg18, atg3, atp9b, atxn2, bcaA, bkdC, bpnt1, captB, catB, cblA-1, cblA-2, ccbl, cct2, cct3, cct4, cct5, cct6,
cct7, cct8, cdcD, chcA, cinC, clybl, cnrF, cnrI, copA, copB, copB2, copE, copG, copZ1, corB, cpiA, cpiB, cpiC, cpnA, cryS, cshA, CSN1, CSN2, CSN3, CSN4,
CSN6, CSN7, CSN8, ctu1, ctu2, cupH, cupI, cypE, D2, dagA, DD7-1, DDB_G0267576, DDB_G0267712, DDB_G0267742, DDB_G0267852, DDB_G0267948, DDB_G0268024, DDB_G0268036, DDB_G0268066, DDB_G0268102, DDB_G0268110, DDB_G0268156, DDB_G0268186, DDB_G0268244, DDB_G0268452,
DDB_G0268520, DDB_G0268526, DDB_G0268686, DDB_G0268696, DDB_G0268702, DDB_G0268742, DDB_G0269344, DDB_G0269348, DDB_G0269486, DDB_G0269860, DDB_G0269874, DDB_G0269942, DDB_G0270014, DDB_G0270030, DDB_G0270032, DDB_G0270062, DDB_G0270208, DDB_G0270212, DDB_G0270338, DDB_G0270388, DDB_G0270446, DDB_G0270552, DDB_G0270750, DDB_G0270856, DDB_G0271100,
DDB_G0271396, DDB_G0271732, DDB_G0271784, DDB_G0271910, DDB_G0272014, DDB_G0272038, DDB_G0272056, DDB_G0272230, DDB_G0272318, DDB_G0272342, DDB_G0272708, DDB_G0273081, DDB_G0273101, DDB_G0273149, DDB_G0273201, DDB_G0273595, DDB_G0273727, DDB_G0273787, DDB_G0273831, DDB_G0274169, DDB_G0274257, DDB_G0274309, DDB_G0274339, DDB_G0274407, DDB_G0274461,
DDB_G0274523, DDB_G0275331, DDB_G0275345, DDB_G0275421, DDB_G0275503, DDB_G0275555, DDB_G0275765, DDB_G0275843, DDB_G0276121, DDB_G0276133, DDB_G0276395, DDB_G0276543, DDB_G0276569, DDB_G0276675, DDB_G0276783, DDB_G0276969, DDB_G0277133, DDB_G0277211, DDB_G0277479, DDB_G0277675, DDB_G0277705, DDB_G0277957, DDB_G0278015, DDB_G0278197, DDB_G0278233,
DDB_G0278341, DDB_G0278375, DDB_G0278425, DDB_G0278551, DDB_G0278757, DDB_G0278761, DDB_G0278823, DDB_G0278855, DDB_G0279005, DDB_G0279365, DDB_G0279561, DDB_G0279649, DDB_G0280073, DDB_G0280143, DDB_G0280221, DDB_G0280251, DDB_G0280253, DDB_G0280747, DDB_G0280921, DDB_G0281209, DDB_G0281541, DDB_G0281627, DDB_G0281891, DDB_G0281937, DDB_G0282215,
DDB_G0282431, DDB_G0282433, DDB_G0282525, DDB_G0282549, DDB_G0282851, DDB_G0282861, DDB_G0283087, DDB_G0283309, DDB_G0283567, DDB_G0283649, DDB_G0283737, DDB_G0283825, DDB_G0284021, DDB_G0284069, DDB_G0284217, DDB_G0284259, DDB_G0284339, DDB_G0284371, DDB_G0284727, DDB_G0284887, DDB_G0284899, DDB_G0284997, DDB_G0285269, DDB_G0285333, DDB_G0285365,
DDB_G0285555, DDB_G0285803, DDB_G0285851, DDB_G0286651, DDB_G0286931, DDB_G0287005, DDB_G0287013, DDB_G0287243, DDB_G0287519, DDB_G0287711, DDB_G0287723, DDB_G0287851, DDB_G0287943, DDB_G0287961, DDB_G0287985, DDB_G0288121, DDB_G0288175, DDB_G0288241, DDB_G0288255, DDB_G0288323, DDB_G0288547, DDB_G0288811, DDB_G0288895, DDB_G0289011, DDB_G0289031,
DDB_G0289161, DDB_G0289183, DDB_G0289185, DDB_G0289333, DDB_G0289455, DDB_G0289469, DDB_G0289583, DDB_G0289921, DDB_G0289979, DDB_G0290029, DDB_G0290273, DDB_G0290307, DDB_G0290319, DDB_G0290341, DDB_G0290369, DDB_G0290401, DDB_G0290597, DDB_G0290771, DDB_G0291055, DDB_G0291113, DDB_G0291328, DDB_G0291344, DDB_G0291534, DDB_G0291568, DDB_G0291838,
DDB_G0291926, DDB_G0292066, DDB_G0292124, DDB_G0292692, DDB_G0293044, DDB_G0293086, DDB_G0293388, DDB_G0293614, DDB_G0295717, DDB_G0295733, DDB_G0295811, DDB_G0295849, ddx3, ddx41, ddx5, DG1060, dpoA, eb1, efaAI, efaAII, eIF2b3, eIF2b4, eIF2b5, eif3d, eIF3s1,
eIF3s10, eIF3s12, eIF3s2, eIF3s3, eIF3s4, eIF3s5, eIF3s6, eIF3s6ip, eIF3s8, eIF3s9, elp, elp1, enoA, enoB, epnA, erf1, eRF3, esd, exoc5, fps, gacA, gacB, gacG, gacHH, gacII,
gacK, gacM, gacN, gacW, galK, gefA, gefF, gemin1, gemin2, gemin5, gfm1, ggps1, gltA, glud2, gmfA, golt1, gpi, gsr, hal, hatA, hatB, hatC, HBS1, helB2, hemE,
hisS, hprT, hspD, hus1, idhC, ileS, iplA, ipo13A, ipo13B, itpa, limE, lis1, lkhA, lpd, lsm6, mai, malA, malaS, mapbpip, maspS, mcfD, mcfL, med15, metap1, mhisS,
miox, mmgt, mocs2l, mocs2s, mpi, mproS, mrpl21, mrpl33, mrps19, mvk, nacB, ndrA, ndrB, nmt, nosip, nubp1, nubp2, oatA, osbA, pan2, pan3, panC, pdkA, pdkB, pelo,
pex16, pfkA, pgmA, pgs1, phg1a, phgA, PIPkinA, pmmA, pmmB, polB, ppa1, prfA, prfB, prmt5, psmC1, psmC3, psmC4, psmC5, psmC6, psmF1, pten, ptpA1-1, ptpA1-2, ptpC, pyd1,
pyd2, pykA, qtrt1, rab32A, rab32B, rbm8A, rbsk, rbx1, rcbA, rdiA, rdiB, redB, repE, rer1, rio2, rnf10, rpc34, rpl18, rpl3, rps10, rps18, rps3a, rps4, rpsA, sapA,
scfd1, sds, secG, serS, sgkA, smlA, snd1, snrpE, sodD, spc97, spc98, sr, srp14-1, srp14-2, srp9, sti1, stip-1, stip-2, strn, syn8A, tal, tcp1, thrS2, tifA, tkrA,
tmem93, trrA, tsg101, uap1, ubqA, ubqB, ubqC, ubqD, ubqF, ubqG, ubqH, ubqI, ubqJ, uglB, vps16, vps22, vps25, vps28, vps36, vps37, vta1, vti1A, vti1B, wdr45l, xpnpep1,
xpo6

Genes annotated directly: is active in, IBA | located in, IEA; ISS (10):
adrm1-1, adrm1-2, argS1, cysB, dpp3-1, dpp3-2, dtd, lysS, pheSA, upf1

Genes annotated directly: located in, ISS (19):
- atxn10 (hypothetical protein)
- bms1l (BMS1-like ribosome biogenesis protein)
- cda (cytidine deaminase)
- DDB_G0281621 (SART-1 family protein)
- DDB_G0284249 (peptidase M41, FtsH domain-containing protein)
- DG1040 (hypothetical protein)
- dhx9 (ATP-dependent RNA helicase)
- dlcB (cytoplasmic dynein light chain)
- dph3 (diphthamide biosynthesis protein 3)
- eIF4g (eukaryotic translation initiation factor 4 gamma)
- emg1 (hypothetical protein)
- gloB2 (beta-lactamase domain-containing protein)
- magoh (mago nashi protein)
- nat5 (N-acetyltransferase 5)
- pabpn1 (polyadenylate-binding protein 2)
- prmt1 (protein arginine methyltransferase)
- smc4 (structural maintenance of chromosome protein)
- srr (serine racemase)
- vps46 (SNF7 family protein)

Genes annotated directly: is active in, IBA (698):
DDB_G0268260, aifB, DDB_G0277383, DDB_G0283301, DDB_G0283407, cofC-2, udkD, DDB_G0270118, cofB, roco4, DDB_G0277539, purF, DDB_G0269022, pikF, gpaL, shkC, allB1, DDB_G0289737, DDB_G0278793, ufc1, DDB_G0279951, DDB_G0289045, DDB_G0288645, DDB_G0275889, DDB_G0281889,
gxcAA, DDB_G0276181, DDB_G0278981, masA, fbp, mobC, tbcC, DDB_G0280557, hlcs3, DDB_G0288099, DDB_G0277239, DDB_G0292624, DDB_G0285209, arrH, pakE, zpr1, vps4, DDB_G0283003, pats1, arl2, arl1, fimD, DDB_G0290073, DDB_G0293258, DDB_G0280855,
gxcT, wrn, fnkB, DDB_G0285581, pfdn1, DDB_G0293846, DDB_G0288619, DDB_G0268876, nae1, wdr7, DDB_G0290547, DDB_G0284461, smg1, cofD-1, DDB_G0279949, DDB_G0293188, pakH-2, DDB_G0278121, DDB_G0283397, gxcH, ddi1, DDB_G0286443, DDB_G0270634, DDB_G0282783, DDB_G0290223,
DDB_G0278527, DDB_G0279317, DDB_G0289987, DDB_G0280643, DDB_G0282963, DDB_G0278535, DDB_G0288017, eIF1a, DDB_G0278521, DDB_G0278997, DDB_G0272384, DDB_G0276091, tirA, udkC, DDB_G0271350, gbqA, DDB_G0269710, mpl1, DDB_G0287085, hook, DDB_G0276793, pakA, alkB, arrA, DDB_G0268270,
gxcG, DDB_G0283821, nudc, drkC, gxcO, DDB_G0271958, uba5, arrL, ppr2, DDB_G0286661, DDB_G0287099, DDB_G0283269, mpgB, DDB_G0291133, dus2l, DDB_G0289243, DDB_G0288731, mpl2, DDB_G0288529, DDB_G0271084, arfA, cycB, ube1c, arkA, kinY,
DDB_G0280111, DDB_G0278999, DDB_G0267566, DDB_G0277449, fhkC, DDB_G0271812, gpaD, pikE, hemF, selD, DDB_G0269692, CYP555A1, DDB_G0286341, DDB_G0269260, parG, adcB, DDB_G0292440, DDB_G0292448, prsA, adcC, gxcKK, exdl2B, DDB_G0273947, DDB_G0276529, DDB_G0267992,
arl5, DDB_G0293328, pakD, shmt2, hlcs1, arpE, pakF, DDB_G0290025, frmC, DDB_G0271760, DDB_G0292350, DDB_G0283893, DDB_G0278827, erkB, plk, DDB_G0293840, cysK, gefX, DDB_G0269584, DDB_G0293064, DDB_G0271682, DDB_G0272602, DDB_G0286695, cofD-2, gxcII,
hddc2, tra2, nedd8, DDB_G0284889, DDB_G0281589, gxcR, DDB_G0268790, rbrA, DDB_G0267514, denr, catA, DDB_G0270176, I6KA, DDB_G0278529, DDB_G0281319, DDB_G0290305, DDB_G0271676, phg2, DDB_G0290621, DDB_G0289195, DDB_G0270046, DDB_G0291664, DDB_G0279451, DDB_G0287077, DDB_G0286331,
fhkB, DDB_G0283065, DDB_G0292550, shkA, DDB_G0290857, DDB_G0277537, nxnB, acmsd, DDB_G0284273, DDB_G0281777, DDB_G0281737, kxcA, pitD, udkA, uba2, docB, DDB_G0288473, isca1, DDB_G0285265, DDB_G0282895, pctA, DDB_G0293674, ndkM, fttB, DDB_G0269608,
DDB_G0275731, ifkB, gxcEE, CYP516B1, DDB_G0293392, DDB_G0290471, DDB_G0267496, DDB_G0279767, DDB_G0274351, arrK, DDB_G0287381, dlcA, DDB_G0283313, DDB_G0293056, prkag, CYP522A1, DDB_G0267822, DDB_G0273999, shkD, DDB_G0285063, DDB_G0276461, cdc25, gxcW, DDB_G0275057, DDB_G0283571,
DDB_G0267526, mpl3, kif7, gpaF, DDB_G0285987, DDB_G0278901, dynB, DDB_G0275647, gpaK, shmt1, DDB_G0275755, Dd5P2, DDB_G0269256, arrJ, DDB_G0276673, DDB_G0287315, DDB_G0267610, DDB_G0283337, DDB_G0289047, DDB_G0277071, gpaC, cdc7, DDB_G0276047, DDB_G0285909, psmD14,
DDB_G0290631, dst2, DDB_G0272206, DDB_G0283475, DDB_G0276351, DDB_G0269392, ifkA, drkB, fszB, myoD, DDB_G0272777, splB, snrpb, CYP515A1, vps39, DDB_G0277333, DDB_G0278255, DDB_G0272975, dtymk, hspE-2, gxcK, dak, DDB_G0280461, DDB_G0287111, pitC,
aifD, pfdn5, gxcY, DDB_G0287839, pcf11, DDB_G0292302, gacU, DDB_G0271002, DDB_G0287001, DDB_G0292192, gxcHH, DDB_G0292428, DDB_G0280945, DDB_G0291145, DDB_G0274007, DDB_G0267794, DDB_G0293756, DDB_G0292626, roco11, ubcB, dnaja5, DDB_G0292586, DDB_G0283977, DDB_G0276447, mkkA,
DDB_G0279557, prosc, DDB_G0287799, raptor, DDB_G0290325, canA, kif1, DDB_G0286727, DDB_G0272092, CYP515B1, myoH, DDB_G0269288, DDB_G0284369, mrkC, DDB_G0270854, slrA, wdr85, DDB_G0276445, slbp, DDB_G0280249, pprA, splA, pkgC, kxcB, DDB_G0282429,
DDB_G0291059, DDB_G0272016, DDB_G0293384, aifC, DDB_G0273555, DDB_G0282417, frpA, DDB_G0274961, DDB_G0281845, DDB_G0270106, DDB_G0285313, DDB_G0273411, gpaJ, DDB_G0271538, DDB_G0278443, DDB_G0272797, ITPK1, serC, DDB_G0294567, DDB_G0271892, DDB_G0288093, DDB_G0269270, DDB_G0276579, helF, DDB_G0290085,
DDB_G0274789, DDB_G0287107, DDB_G0280767, gacV, DDB_G0272280, cofC-1, DDB_G0270200, purN, serB, sae1, DDB_G0295781, DDB_G0289439, DDB_G0270130, DDB_G0280125, DDB_G0302588, drkD, fszA, kif11, pXi, DDB_G0286997, mlcR, DDB_G0269448, DDB_G0289909, DDB_G0285463, dwwA,
glkA, pkiA, DDB_G0292894, pikD, DDB_G0292128, DDB_G0288595, qdpr, DDB_G0268192, DDB_G0289097, DDB_G0285261, comB, DDB_G0268642, calB, DDB_G0293308, DDB_G0282855, efa1G, DDB_G0284561, arrB, DDB_G0286465, DDB_G0280133, Dd5P4, DDB_G0285709, DDB_G0289317, DDB_G0274921, ranA,
DDB_G0285869, cofF, kif9, DDB_G0285273, DDB_G0268118, DDB_G0286713, DDB_G0275469, DDB_G0271248, DDB_G0292332, DDB_G0291740, DDB_G0278895, DDB_G0280783, DDB_G0276089, DDB_G0293882, allB2, pakG, tubA, DDB_G0288537, mobB, DDB_G0284737, DDB_G0272202, DDB_G0286479, kif2, arrD, vinA,
DDB_G0268078, DDB_G0292240, docC, DDB_G0291350, gpaI, gxcZ, xpo1, erkA, sdh, ifkC, gxcX, DDB_G0286583, DDB_G0274223, DDB_G0289043, shkB, psmD12, DDB_G0277669, DDB_G0268656, DDB_G0277047, DDB_G0288133, DDB_G0280019, DDB_G0284661, mpgA, folC, DDB_G0275165,
DDB_G0279973, DDB_G0277335, DDB_G0280881, DDB_G0285489, DDB_G0291099, DDB_G0295715, fhkD, DDB_G0270566, ppp6C, DDB_G0289123, pckA, DDB_G0274423, DDB_G0279831, myoJ, DDB_G0274777, masB, DDB_G0275419, DDB_G0279683, pfdn6, DDB_G0288683, pcmA, anapc6, mbtps2, mcysS, sigB,
mhsp70, udkB, DDB_G0276935, DDB_G0291694, DDB_G0285449, DDB_G0278143, prdx5, DDB_G0292698, DDB_G0278249, btg, DDB_G0292030, tubB, roco9, jcdE, DDB_G0268008, DDB_G0284481, DDB_G0275305, DDB_G0287325, rabggta, DDB_G0274705, DDB_G0289585, hlcs2, shkE, DDB_G0271860, DDB_G0278817,
DDB_G0278789, mobA, DDB_G0281745, fhkE, gmkA, aass, DDB_G0279425, gxcFF, DDB_G0295843, DDB_G0273729, DDB_G0269460, DDB_G0268550, DDB_G0284219, DDB_G0291338, DDB_G0274813, pfdn3, DDB_G0293678, CYP516A1, arcB, DDB_G0267686, DDB_G0267768, prp19, myoB, zfand, adcA,
DDB_G0283863, DDB_G0292780, ate1, gxcS, DDB_G0269272, phlp3, DDB_G0270972, cofE, DDB_G0280813, enlA, DDB_G0289563, DDB_G0272214, DDB_G0283773, dstB, pikG, DDB_G0287859, DDB_G0282867, DDB_G0287225, gxcJJ, DDB_G0269628, pyk, hspE-1, DDB_G0271610, DDB_G0282285, DDB_G0272186,
DDB_G0269658, gxcGG, anapc3, pikA, pakB, DDB_G0289053, blm, DDB_G0284243, fntA, uae1, gxcU, bysl, DDB_G0288147, mkpA, myoG, gpaH, cdk1, cycD, DG1074, DDB_G0272682, DDB_G0270766, gxcCC, DDB_G0283939, DDB_G0291366, odc,
rgn, gxcD, DDB_G0292354, DDB_G0285763, ugpB, DDB_G0269686, mrkA, sky1, DDB_G0292852, gpaG, DDB_G0271956, ctps, pgtD, DDB_G0275145, DDB_G0283983, phlp2, DDB_G0291842, DDB_G0269304, arrF, ppr1, DDB_G0268334, DDB_G0275117, arrC, DDB_G0278311, mpheS,
cdk7, DDB_G0293184, DDB_G0284941, DDB_G0279593, DDB_G0291516, DDB_G0277685, cycA, DDB_G0291019, gxcV, DDB_G0277235, DDB_G0271550, DDB_G0285201, exdl2A, rcnA, gxcBB, DDB_G0273199, DDB_G0272807, DDB_G0274613, DDB_G0278909, DDB_G0288039, DDB_G0273949, DDB_G0267866, DDB_G0282611, gpaA, DDB_G0286289,
DDB_G0292880, arrE, gphn, DDB_G0278183, DDB_G0271270, pikC, dhps, gpaE, DDB_G0288859, pppB, DDB_G0283625, pyk3, kinX, DDB_G0283417, argS2, DDB_G0283403, DDB_G0280131, DDB_G0288031, rpiA, DDB_G0291810, gtpbp3, drkA, DDB_G0274249, pyk4, DDB_G0276407,
elp3, DDB_G0282937, frmA, DDB_G0272254, uppA, pikB, DDB_G0289835, adcF, DDB_G0282305, csnk2b, DDB_G0292694, DDB_G0288023, DDB_G0272580, DDB_G0291524, DDB_G0272662, DDB_G0286533, pakH-1, DDB_G0268328, DDB_G0284059, DDB_G0277577, zakA, DDB_G0276117, gxcL

Genes annotated directly: is active in, IBA | located in, IEA (190):
mlysS, myoF, gacL, DDB_G0282033, pfdn4, DDB_G0277951, rdeA, DDB_G0269052, gacD, pkgB, prsC, DDB_G0289369, DDB_G0283753, roco8, purL, proS, mgp3, mgp1, trpS, myoC, nmd3, fimA, DDB_G0281623, DDB_G0278133, tsuA,
mocs3, ranB, DDB_G0292642, DDB_G0267744, rsc43, DDB_G0282233, DDB_G0278435, DDB_G0280411, gacH, DDB_G0272829, grxA, tbcB, gacY, DDB_G0290971, uch2, xacA, gxcA, DDB_G0275603, ddx17, gacQ, DDB_G0267754, glyS, DDB_G0275751, cnrK, DDB_G0279267,
DDB_G0293122, maea, gacE, gacJ, pyrK, dstC, gxcC, DDB_G0268444, pyr4, pppA, DDB_G0278955, nadsyn1, DDB_G0278841, ppp2r4, DDB_G0291003, pufA, DDB_G0274829, docD, DDB_G0273505, gpaB, pitB, DDB_G0272340, lap, dgk, comG,
DDB_G0291650, DDB_G0269282, hemC, DDB_G0267918, uch1, DDB_G0291023, dlpC, DDB_G0273617, DDB_G0274205, gacZ, dstA, dlpB, dstD, DDB_G0273509, cysA, phlp1, asnS1, gacO, DDB_G0277243, CSN5, dlcC, pyr1-3, xpot, docA, DDB_G0290005,
gacI, DDB_G0277663, mhcA, tbcE, gacT, DDB_G0287793, DDB_G0291011, gacJJ, myoM, DDB_G0284915, DDB_G0278493, fhbB, myoE, DDB_G0275075, purA, DDB_G0291486, DDB_G0293234, ipo4, DDB_G0290883, DDB_G0279655, metap2, myoI, DDB_G0283425, forG, DDB_G0280195,
DDB_G0290931, zfaA, gacX, xpo7, kynu, DDB_G0272098, DDB_G0277039, DDB_G0287165, xacC, fsjA, mlcD, pitA, gacP, prkab, DDB_G0292024, DDB_G0273165, tnpo, DDB_G0274695, gacFF, dnpep, DDB_G0291161, DDB_G0275171, DDB_G0273435, gacR, prsB,
tor, DDB_G0288007, DDB_G0291314, etnkA, DDB_G0270384, DDB_G0273433, gacF, DDB_G0285149, DDB_G0279745, fhbA, myoA, DDB_G0290965, hspB, DDB_G0273907, gacGG, atg7, DDB_G0278427, trmt5, DDB_G0284325, DDB_G0284837, DDB_G0268758, DDB_G0272454, roco6, roco5, gacS,
DDB_G0267512, mgp4, roco7, gacC, DDB_G0272348, gacEE, mgp2, DDB_G0286627, dlpA, etnkB, DDB_G0282185, nacA, Dd5P3, DDB_G0273137, DDB_G0293202

Genes annotated directly: is active in, IBA | located in, ISS (8):
dst1 dst3 dst4 dyrk2 glgB krsB pus3 tyrS

Genes annotated directly: located in, ISS; IEA (72):
acbd6, adi1, cdc5l, DDB_G0268064, DDB_G0269370, DDB_G0269722, DDB_G0275351, DDB_G0276861, DDB_G0279251, DDB_G0279265, DDB_G0279427, DDB_G0279487, DDB_G0282005, DDB_G0288831, DDB_G0294292, ddx20, ddx6, eif5a, elp2, exoc3, exoc6, exoc8, fumH, gpn1, gpn3,
ints11, ints2, ints4, ints7, ints9, leuS, lsm1, lst8, metS, mms19, morg1, mrt4, mvd, nap1, pabpc1A, pabpc1B, pgmB, phbB, prdx4, prmt2, psmC2, rab1B, ragA, ragC, redC,
rio1, rlp24, rpl11, rpl13, rpl5, rps13, rps14, rps5, rps6, rps9, sepsecs, smu1, srp19, srp54, srp68, srp72, thoc7, ttc4, ubl5, valS1, xpnpep3, yod1

Genes annotated directly: is active in, IBA | located in, ISS; IEA (20):
adkA, adkB, atg4-1, atg4-2, cdc123, cysS, dcp2, DDB_G0287757, eIF5b, elp4, gnpda1, gpn2, guaB, haao, impa1, ino1, ints3, ufm1, xpo4, xpo5

Genes annotated directly: located in, IEA; ISS (7):
thrS1, pheSB, aspS2, gluS, glnS, aspS1, alaS

Identifier: GO:0005737
Parent terms: is a cellular anatomical structure; part of intracellular anatomical structure
Child terms with annotated genes: cytoplasmic ubiquitin ligase complex (6); protein phosphatase type 1 complex (1); cytoplasmic exosome (RNase complex) (11); phagophore assembly site (29); mitochondrion (625); vacuole (296); endoplasmic reticulum (442); endoplasmic reticulum-Golgi intermediate compartment (12); Golgi apparatus (300); cytosol (780); eukaryotic translation initiation factor 2 complex (5); eukaryotic translation initiation factor 2B complex (5); eukaryotic translation initiation factor 3 complex (14); eukaryotic translation elongation factor 1 complex (3); nascent polypeptide-associated complex (2); cytoplasmic microtubule (4); cell cortex (196); acetolactate synthase complex (1); protein farnesyltransferase complex (2); Rab-protein geranylgeranyltransferase complex (3); phenylalanine-tRNA ligase complex (2); eukaryotic translation initiation factor 4F complex (7); methionyl glutamyl tRNA synthetase complex (2); translation release factor complex (2); membrane coat (51); SNARE complex (33); SCAR complex (5); PAN complex (2); cytoplasmic vesicle (728); N-terminal protein acetyltransferase complex (8); Atg12-Atg5-Atg16 complex (3); proteasome storage granule (2); pICln-Sm protein complex (5); SMN-Sm protein complex (7); Sid2-Mob1 complex (3); cytoplasmic ribonucleoprotein granule (44); microbody (74); RAVE complex (2); multi-eIF complex (1); tricarboxylic acid cycle heteromeric enzyme complex (6); perinuclear region of cytoplasm (29); signal recognition particle (8); Ski complex (3); germ plasm (6); phagophore (3); cytosolic translation preinitiation complex (15); WASH complex (6); phosphopantothenoylcysteine decarboxylase complex (2); cytoplasmic region (18); dynein axonemal particle (1); iron-sulfur cluster assembly complex (5); Atg1/ULK1 kinase complex (6)
